GO term: lactoylglutathione lyase activity
Species: Macaca mulatta
Database: Gene Ontology annotations
Description: Catalysis of the reaction: (R)-S-lactoylglutathione = glutathione + methylglyoxal.
Identifier: GO:0004462
Parent terms: is a carbon-sulfur lyase activity
Aspect: molecular function
Evidence codes: IEA electronic annotation

Genes annotated directly (1):
- GLO1 (glyoxalase I): enables, IEA
